Kinome_299
Homo sapiens, DSigDB

Evidence: kinase inhibitor profiling, Roche panel

Targets (2):
- CDC7 (cell division cycle 7): Ki 1.99526 nM
- CLK4 (CDC like kinase 4): Ki 5.01187 nM
